Relations of Homo sapiens GPC6 in curated interaction databases, through Pathway Commons

GPC6 interacts with CAMKV (IntAct/BioGRID) [PMID 28514442, 33961781]; CHST8 (BioGRID) [PMID 26186194]; CLEC12B (BioGRID) [PMID 33961781]; DLX4 (IntAct/BioGRID) [PMID 28514442, 33961781]; ESR2 (BioGRID) [PMID 29509190]; EWSR1 (HPRD) [PMID 16189514]; FATE1 (HPRD) [PMID 16189514]; FBP1 (HPRD) [PMID 16189514]; FGF1 (BioGRID) [PMID 26186194]; FHIP1B (IntAct) [PMID 34882091]; FHIP2A (IntAct) [PMID 34882091]; GABARAP (IntAct) [PMID 20562859]; GABARAPL1 (IntAct) [PMID 20562859]; GABARAPL2 (IntAct) [PMID 20562859]; GPC4 (IntAct/BioGRID) [PMID 28514442, 33961781]; GPR183 (IntAct/BioGRID) [PMID 26186194, 28514442, 33961781]; HADHA (BioGRID) [PMID 33961781]; HNF4A (BIND) [PMID 14988562]; HPN (BioGRID) [PMID 33961781]; IFFO1 (HPRD) [PMID 16189514]; KXD1 (HPRD) [PMID 16189514]; LARP7 (BioGRID) [PMID 29845934]; LRRIQ1 (BioGRID) [PMID 33961781]; LRRTM3 (BioGRID) [PMID 33961781]; MINK1 (IntAct/BioGRID) [PMID 32707033].
GPC6 interacts with MLX (BioGRID) [PMID 33961781]; MRPS7 (IntAct/BioGRID) [PMID 28514442, 33961781]; NPM1 (BioGRID) [PMID 29806702]; OGFOD3 (BioGRID) [PMID 26186194]; PDPK1 (IntAct/BioGRID) [PMID 32707033]; PLTP (BioGRID) [PMID 26186194]; PTPRS (BioGRID) [PMID 25624497]; PYHIN1 (BioGRID) [PMID 28077445]; RARA (BioGRID) [PMID 29806702]; REL (BioGRID) [PMID 27609421]; RELA (BioGRID) [PMID 27609421]; RNF4 (BioGRID) [PMID 29180619]; RYBP (IntAct) [PMID 34316702]; SCARA3 (BioGRID) [PMID 26186194, 33961781]; SIRT7 (BioGRID) [PMID 24207024, 26867678]; SRP9 (BioGRID) [PMID 35271311]; ST14 (BioGRID) [PMID 33961781]; TMEM30A (BioGRID) [PMID 26186194]; TMPRSS13 (BioGRID) [PMID 33961781]; TRIM67 (BioGRID) [PMID 36215168]; TULP3 (BioGRID) [PMID 33187986]; VIRMA (BioGRID) [PMID 29507755]; ZACN (BioGRID) [PMID 26186194].